Phenotype: EEG with focal slow activity
Species: Homo sapiens
Database: Human Phenotype Ontology gene annotations
Description: Focal (localized) slow activity reflects focal dysfunction, not diffuse dysfunction (i.e., encephalopathy).
Identifier: HP:0010843
Synonyms: EEG: focal slow activity; EEG: localised slow activity; EEG: localized slow activity
Parent terms: is a EEG with abnormally slow frequencies
Child terms with annotated genes: EEG with occipital slowing (1)

Genes with this phenotype in their diseases (2):
- ELFN1 (extracellular leucine rich repeat and fibronectin type III domain containing 1): Dursun-Ozgul neurodevelopmental syndrome (OMIM:621344, 1/1)
- MECP2 (methyl-CpG binding protein 2): MECP2-related severe neonatal encephalopathy (ORPHA:209370, frequent)

Further genes annotated to more specific terms (1):
- GNB1 (G protein subunit beta 1)
